spinocerebellar ataxia 15
Caenorhabditis elegans, Alliance of Genome Resources disease annotations

An autosomal dominant cerebellar ataxia that is characterized by progressive ataxia, nystagmus, dysarthria and dysphagia, has material basis in mutation in the ITPR1 gene.

Identifier: DOID:0050965
Synonyms: SCA15; SCA16; spinocerebellar ataxia 16; spinocerebellar ataxia type 15; spinocerebellar ataxia type 15/16; spinocerebellar ataxia type 16
Parent terms: is a autosomal dominant cerebellar ataxia
Evidence codes: IEA electronic annotation

Associated genes (1):
- itr-1 (Inositol 1,4,5-trisphosphate receptor itr-1): implicated via orthology, IEA based on ITPR1 (Hsa)
